cellular response to chemical stress
Saccharomyces cerevisiae S288C, Gene Ontology annotations

Any process that results in a change in state or activity of a cell (in terms of movement, secretion, enzyme production, gene expression, etc.) as a result of a chemical stimulus indicating the organism is under stress.

Identifier: GO:0062197
Parent terms: is a cellular response to stress; is a cellular response to chemical stimulus
Child terms with annotated genes: cellular response to oxidative stress (113); cellular response to hydrostatic pressure (4); cellular response to osmotic stress (51); cellular response to nitrosative stress (4); cellular stress response to acidic pH (1)
Aspect: biological process
Evidence codes: IEA electronic annotation

Genes annotated directly (1):
- YHB1 (flavohemoglobin): involved in, IEA

Further genes annotated to more specific terms (158):
AAT2, AFG1, AHK1, AHP1, AIM25, ALO1, ASK10, ATX1, BNI1, BNR1, BUD6, CCP1, CCS1, CDC14, CDC37, CDC55, CMD1, CMK1, CMK2, CRZ1, CTA1, CTT1, CUP1-1, CUP1-2, DDR2,
DOT5, DRE2, ECM5, EOS1, ERV1, FAP7, FLC2, FRM2, FRT1, FRT2, GAD1, GCY1, GET3, GLR1, GND1, GPD1, GPX1, GPX2, GRE3, GRR1, GRX1, GRX2, GRX4, GRX5, GRX6,
GRX7, GTR1, GTR2, GUP2, HBN1, HCM1, HEF3, HKR1, HOG1, HOT1, HSP12, HSP31, HYR1, IML1, LOT6, LTV1, MAY24, MCR1, MHR1, MOT3, MRC1, MRP1, MSB2, MSN1, MSN2,
MSN4, MTC6, MTL1, MXR1, MXR2, NCE103, NCL1, NQM1, NTG1, OCA1, OPY2, PAD1, PBS2, PEA2, PIM1, POS5, PRX1, PTP2, PTP3, RCK1, RCK2, RHO5, RIM15, ROX1, RSM26,
SCH9, SCO1, SCO2, SDH8, SHO1, SIT4, SKN7, SKO1, SLN1, SMP1, SNT2, SOD1, SOD2, SPA2, SRX1, SSK1, SSK2, STB5, STE11, STE20, STE50, SVF1, TAH18, TDA1, TIM18,
TOR1, TPM1, TPO1, TRM3, TRR1, TRR2, TRX3, TSA1, TSA2, TTI2, UBA4, UBP2, UGA2, URM1, USV1, VAC14, VPH1, WHI2, XBP1, YAP1, YAR1, YBL055C, YBP1, YBP2, YDL124W,
YJR096W, YJR107C-A, YKL069W, YNL234W, YPD1, YPR1, YRR1, ZTA1
